Organism: Homo sapiens
Source: Gene Ontology annotations
Aspect: biological process
Evidence codes: IDA direct assay; IEA electronic annotation; IMP mutant phenotype; TAS traceable author statement

Genes annotated directly (2):
- TEK (TEK receptor tyrosine kinase): involved in, TAS PMID:18425120; IEA
- TNF (tumor necrosis factor): involved in, IMP (occurs in microvascular endothelial cell) PMID:10843670

Shown not to apply (1):
- MIR106B (microRNA 106b): involved in, IDA PMID:26956882

Further genes annotated to more specific terms (57):
RGCC, THBS1, CD160, GATA2, MIR15A, HLA-G, TGFB1, CD40, RAMP2, FGA, MIR126, MIR30E, MIR132, FASLG, ECSCR, GAS6, PRKCI, MAPK7, PAK4, AKR1C3, NGFR, SCG2, F3, MIR590, FGB,
KRIT1, KDR, ITGB3, MIR24-1, GATA3, MIR495, TERT, XBP1, ICAM1, PLCG1, TNFAIP3, SERPINE1, SEMA5A, TMEM215, IL4, MIR125A, PDPK1, TNIP2, ITGA4, CDH5, CCL2, FGG, MIR375, ANGPT1, MIR30B,
NFE2L2, GPER1, IL13, CD40LG, MIR101-1, PDCD4, PTPN1

GO term: regulation of endothelial cell apoptotic process
Any process that modulates the frequency, rate or extent of endothelial cell apoptotic process.
Identifier: GO:2000351
Synonyms: regulation of apoptosis of endothelial cells; regulation of endothelial cell programmed cell death by apoptosis; regulation of killing of endothelial cells; regulation of programmed cell death of endothelial cells by apoptosis; regulation of programmed cell death, endothelial cells
Parent terms: is a regulation of apoptotic process
Regulates: regulates endothelial cell apoptotic process
Child terms with annotated genes: negative regulation of endothelial cell apoptotic process (32); positive regulation of endothelial cell apoptotic process (26)
